microRNA set: ITGB3
Species: Homo sapiens
Database: miEAA, NPInter mature

microRNAs (32):
- hsa-miR-1197
- hsa-miR-1207-3p
- hsa-miR-1260b
- hsa-miR-1302
- hsa-miR-188-3p
- hsa-miR-1976
- hsa-miR-200b-3p
- hsa-miR-200c-3p
- hsa-miR-203a-3p
- hsa-miR-21-3p
- hsa-miR-28-3p
- hsa-miR-302a-3p
- hsa-miR-30a-3p
- hsa-miR-30b-3p
- hsa-miR-30c-1-3p
- hsa-miR-30d-3p
- hsa-miR-30e-3p
- hsa-miR-3138
- hsa-miR-3139
- hsa-miR-374a-3p
- hsa-miR-429
- hsa-miR-4298
- hsa-miR-4314
- hsa-miR-499a-3p
- hsa-miR-532-3p
- hsa-miR-542-3p
- hsa-miR-587
- hsa-miR-590-3p
- hsa-miR-603
- hsa-miR-612
- hsa-miR-650
- hsa-miR-708-3p
